Pleurotus ostreatus: curated Gene Ontology annotations
Source: UniProt-GOA
Evidence codes: EXP inferred from experiment; IC inferred by curator; IDA direct assay; IMP mutant phenotype; ISS sequence or structural similarity

ATP binding (molecular function, GO:0005524)
- Q9C0P6 (DMC1 homologue): enables, ISS

DNA strand exchange activity (molecular function, GO:0000150)
- Q9C0P6: enables, ISS

RNA nuclease activity (molecular function, GO:0004540)
- P84867 (Ribonuclease): enables, IDA PMID:15946190

double-stranded DNA binding (molecular function, GO:0003690)
- Q9C0P6: enables, ISS

hydroquinone:oxygen oxidoreductase activity (molecular function, GO:0052716)
- POX1 (Laccase-1): enables, ISS
- POX2 (Laccase-2): enables, ISS

phenylalanine ammonia-lyase activity (molecular function, GO:0045548)
- PAL1 (Phenylalanine ammonia-lyase 1): enables, IDA PMID:31655558; enables, IMP PMID:31655558
- PAL2 (Phenylalanine ammonia-lyase 2): enables, IDA PMID:31655558; enables, IMP PMID:31655558

single-stranded DNA binding (molecular function, GO:0003697)
- Q9C0P6: enables, ISS

extracellular region (cellular component, GO:0005576)
- POX1: located in, ISS
- POH3 (Class I hydrophobin POH3): located in, EXP PMID:9846731
- POX2: located in, ISS
- POH2 (Class I hydrophobin POH2): located in, EXP PMID:9846731
- vhm33 (Class I hydrophobin 3): located in, EXP PMID:35452811
- vmh1 (Class I hydrophobin 1): located in, EXP PMID:12147487

cinnamic acid biosynthetic process (biological process, GO:0009800)
- PAL1: involved in, IC PMID:31655558
- PAL2: involved in, IC PMID:31655558

defense response to fungus (biological process, GO:0050832)
- P84866 (Pleurostatin): involved in, IDA PMID:15941607

negative regulation of mitotic nuclear division (biological process, GO:0045839)
- P84867: involved in, IDA PMID:15946190
